# neuronal-glial interaction involved in cerebral cortex radial glia guided migration

Organism: Mus musculus
Source: Gene Ontology annotations
Aspect: biological process
Evidence codes: IEA electronic annotation; ISO sequence orthology

The changes in adhesion between neuronal cells and glial cells as a component of the process of cerebral cortex glial-mediated radial cell migration.

Genes annotated directly (1):
- Lamb1 (laminin B1): involved in, IEA; ISO

Further genes annotated to more specific terms (1):
- Dab1 (disabled 1)

Identifier: GO:0021812
Synonyms: neuronal-glial interaction involved in cerebral cortex glial-mediated radial migration
Parent terms: is a cell-cell adhesion; part of cerebral cortex radial glia-guided migration
Child terms with annotated genes: cell-cell adhesion involved in neuronal-glial interactions involved in cerebral cortex radial glia guided migration (1)
